# positive regulation of cell communication by chemical coupling

Organism: Homo sapiens
Source: Gene Ontology annotations
Aspect: biological process
Evidence codes: IEA electronic annotation

Any process that increases the frequency, rate or extent of cell communication via chemical coupling. Cell communication by chemical coupling is the process that mediates signaling interactions between one cell and another cell by the transfer of small, water-soluble molecules or metabolites between their adjacent cytoplasms via intercellular protein channels.

Genes annotated directly (1):
- GJA5 (gap junction protein alpha 5): involved in, IEA

Identifier: GO:0010652
Parent terms: is a regulation of cell communication by chemical coupling; is a positive regulation of cell communication
Regulates: positively regulates cell communication by chemical coupling
